# MP_GLOMERULONEPHRITIS

Organism: Mus musculus
Source: MSigDB 2026.2.Mm, Mammalian Phenotype Ontology

inflammation and scarring damage to the glomerulus usually resulting from an autoimmune response; often characterized by decreased production of urine, the presence of blood and protein in the urine, and/or by edema; often leads to kidney failure

Members (90):
- Abca1 (ATP-binding cassette, sub-family A member 1)
- Traf3ip2 (TRAF3 interacting protein 2)
- F2rl1 (F2R like trypsin receptor 1)
- Prkcd (protein kinase C, delta)
- Tns2 (tensin 2)
- Mta2 (metastasis-associated gene family, member 2)
- Rpl22 (ribosomal protein L22)
- Gnb1l (guanine nucleotide binding protein (G protein), beta polypeptide 1-like)
- Ank1 (ankyrin 1, erythroid)
- Met (met proto-oncogene, receptor tyrosine kinase)
- C1qa (complement component 1, q subcomponent, alpha polypeptide)
- Socs1 (suppressor of cytokine signaling 1)
- E2f2 (E2F transcription factor 2)
- Rassf5 (Ras association (RalGDS/AF-6) domain family member 5)
- Cd1d1 (CD1d1 antigen)
- Ash1l (ASH1 like histone lysine methyltransferase)
- Sirt1 (sirtuin 1)
- Dnase1 (deoxyribonuclease I)
- Coro1a (coronin, actin binding protein 1A)
- Lamb2 (laminin, beta 2)
- Cd72 (CD72 antigen)
- Tlr8 (toll-like receptor 8)
- Rc3h1 (RING CCCH (C3H) domains 1)
- Gpx7 (glutathione peroxidase 7)
- Lyn (Lyn proto-oncogene, Src family tyrosine kinase)
- Tusc2 (tumor suppressor 2, mitochondrial calcium regulator)
- Pkn1 (protein kinase N1)
- Fam210b
- Pdcd1 (programmed cell death 1)
- Cdkn1a (cyclin dependent kinase inhibitor 1A)
- Fasl (Fas ligand)
- Syk (spleen tyrosine kinase)
- Pik3c2a (phosphatidylinositol-4-phosphate 3-kinase catalytic subunit type 2 alpha)
- Mtus1 (mitochondrial tumor suppressor 1)
- Ifng (interferon gamma)
- Cfh (complement component factor h)
- Ccr1 (C-C motif chemokine receptor 1)
- Rasgrp1 (RAS guanyl releasing protein 1)
- Fgl2 (fibrinogen-like protein 2)
- Was (Wiskott-Aldrich syndrome)
- Esr1 (estrogen receptor 1 (alpha))
- Dtx1 (deltex 1, E3 ubiquitin ligase)
- B4galt1 (UDP-Gal:betaGlcNAc beta 1,4- galactosyltransferase, polypeptide 1)
- Pgm3 (phosphoglucomutase 3)
- Bcl2l11 (BCL2 like 11)
- Bsg (basigin)
- Unc93b1 (unc-93 homolog B1, TLR signaling regulator)
- Trex1 (three prime repair exonuclease 1)
- Col4a3 (collagen, type IV, alpha 3)
- Ikzf3 (IKAROS family zinc finger 3)
- Fcgr2b (Fc receptor, IgG, low affinity IIb)
- Wt1 (WT1 transcription factor)
- Fas (Fas cell surface death receptor)
- C4b (complement C4B)
- Top3b (topoisomerase (DNA) III beta)
- Glis2 (GLIS family zinc finger 2)
- Ro60 (Ro60, Y RNA binding protein)
- Mark2 (MAP/microtubule affinity regulating kinase 2)
- Relb (Relb proto-oncogene, NFKB subunit)
- Ifih1 (interferon induced with helicase C domain 1)
- Spta1 (spectrin alpha, erythrocytic 1)
- Nfe2l2 (nuclear factor, erythroid derived 2, like 2)
- Tlr7 (toll-like receptor 7)
- Polb (polymerase (DNA directed), beta)
- C3 (complement component 3)
- Hmox1 (heme oxygenase 1)
- C1galt1 (core 1 synthase, glycoprotein-N-acetylgalactosamine 3-beta-galactosyltransferase, 1)
- Gstk1 (glutathione S-transferase kappa 1)
- Lpo (lactoperoxidase)
- Man2a1 (mannosidase 2, alpha 1)
- Scarf1 (scavenger receptor class F, member 1)
- Tnip1 (TNFAIP3 interacting protein 1)
- Ptprc (protein tyrosine phosphatase receptor type C)
- Plcg2 (phospholipase C, gamma 2)
- Gadd45a (growth arrest and DNA-damage-inducible 45 alpha)
- Apcs (amyloid P component, serum)
- Tank (TRAF family member-associated Nf-kappa B activator)
- Tnfrsf13b (tumor necrosis factor receptor superfamily, member 13b)
- Lat (linker for activation of T cells)
- Hr (Hr, lysine demethylase and nuclear receptor corepressor)
- Grk6 (G protein-coupled receptor kinase 6)
- Cebpb (CCAAT/enhancer binding protein beta)
- Serpine1 (serine (or cysteine) peptidase inhibitor, clade E, member 1)
- Il12rb2 (interleukin 12 receptor, beta 2)
- Sptb (spectrin beta, erythrocytic)
- Gadd45b (growth arrest and DNA-damage-inducible 45 beta)
- Mgat2 (mannoside acetylglucosaminyltransferase 2)
- Fen1 (flap structure specific endonuclease 1)
- Wipf1 (WAS/WASL interacting protein family, member 1)
- Ptpn22 (protein tyrosine phosphatase, non-receptor type 22 (lymphoid))

Exact source: MP:0002743
